GO term: positive regulation of fertilization
Species: Macaca mulatta
Database: Gene Ontology annotations
Description: Any process that activates or increases the frequency, rate or extent of fertilization.
Identifier: GO:1905516
Synonyms: positive regulation of syngamy; up regulation of fertilization; up regulation of syngamy; up-regulation of fertilization; up-regulation of syngamy; upregulation of fertilization
Parent terms: is a regulation of fertilization; is a positive regulation of reproductive process
Regulates: positively regulates fertilization
Aspect: biological process
Evidence codes: IEA electronic annotation

Genes annotated directly: involved in, IEA (4):
- PRSS37 (serine protease 37)
- CFAP69 (cilia and flagella associated protein 69)
- CCDC87 (coiled-coil domain containing 87)
- LHFPL2 (LHFPL tetraspan subfamily member 2)
